Organism: Rattus norvegicus
Source: Rat Genome Database disease ontology annotations
Evidence codes: ISO sequence orthology

Genes annotated directly (1):
- Col7a1 (collagen type VII alpha 1 chain): ISO from ClinVar PMID:10408773

Disease: Epidermolysis Bullosa Dystrophica, Autosomal Recessive, Localisata Variant
Identifier: DOID:9005879
Parent terms: is a epidermolysis bullosa dystrophica
